V4R.p
Caenorhabditis elegans, Alliance of Genome Resources curated wild-type expression

post-embryonic cell of pedigree V4R.p

Identifier: WBbt:0007439
Parent terms: is a post-embryonic cell

Genes expressed here (3):
- elt-1 (GATA-type domain-containing protein;Transcription factor elt-1): (L2 larva Ce, RNA in situ) PMID:29108019
- mcm-4 (DNA replication licensing factor mcm-4): (Nematoda Life Stage, immunohistochemistry) PMID:21146520
- pop-1 (Protein pop-1): (Nematoda Life Stage, immunohistochemistry) PMID:11171341
